codeine
Homo sapiens, DSigDB

Evidence: ChEMBL activity

Targets (1):
- ABCB1 (ATP binding cassette subfamily B member 1)
